# Ascorbate and aldarate metabolism

Organism: Drosophila melanogaster
Source: FlyEnrichr library KEGG 2019
Set type: genes taking part in a curated pathway

Genes (28):
Aldh, Aldh7A1, CG31075, Miox, sgl, Ugt301D1, Ugt302K1, Ugt303A1, Ugt307A1, Ugt316A1, Ugt317A1, Ugt35A1, Ugt35B1, Ugt35D1, Ugt36A1, Ugt36D1, Ugt36E1, Ugt36F1, Ugt37A1, Ugt37A2, Ugt37A3, Ugt37B1, Ugt37C1, Ugt37C2, Ugt37D1,
Ugt49B1, Ugt49B2, Ugt49C1
